developmental and epileptic encephalopathy 102
Rattus norvegicus, Rat Genome Database disease ontology annotations

A developmental and epileptic encephalopathy characterized by global developmental delay and severe to profoundly impaired intellectual development with inability to walk or speak that has material basis in homozygous or compound heterozygous mutations in the SLC38A3 gene on chromosome 3p21.

Identifier: DOID:0070388
Synonyms: DEE102; early infantile epileptic encephalopathy 102
Parent terms: is a autosomal recessive disease; is a developmental and epileptic encephalopathy
Evidence codes: ISO sequence orthology

Genes annotated directly (1):
- Slc38a3 (solute carrier family 38, member 3): ISO from OMIM; ISO from ClinVar PMID:25741868
